# Extracellular vesicle-mediated signaling in recipient cells(Homo sapiens)

Organism: Homo sapiens
Source: Harmonizome dataset WikiPathways Pathways
Set type: pathway

Genes (28):
- KRAS (KRas proto-oncogene, GTPase)
- TGFA (transforming growth factor alpha)
- AXIN1 (axin 1)
- RAF1 (Raf-1 proto-oncogene, serine/threonine kinase)
- DKK4 (dickkopf Wnt signaling pathway inhibitor 4)
- EGFR (epidermal growth factor receptor)
- PROM1 (prominin 1)
- ERBB2 (erb-b2 receptor tyrosine kinase 2)
- AKT1 (AKT serine/threonine kinase 1)
- SMAD2 (SMAD family member 2)
- TGFBR3 (transforming growth factor beta receptor 3)
- PIK3R5 (phosphoinositide-3-kinase regulatory subunit 5)
- CTNNB1 (catenin beta 1)
- TGFBR1 (transforming growth factor beta receptor 1)
- HRAS (HRas proto-oncogene, GTPase)
- MTOR (mechanistic target of rapamycin kinase)
- MFGE8 (milk fat globule EGF and factor V/VIII domain containing)
- WNT3A (Wnt family member 3A)
- HGF (hepatocyte growth factor)
- TGFB2 (transforming growth factor beta 2)
- SMAD4 (SMAD family member 4)
- MET (MET proto-oncogene, receptor tyrosine kinase)
- WNT5A (Wnt family member 5A)
- TGFB3 (transforming growth factor beta 3)
- TGFB1 (transforming growth factor beta 1)
- TSPAN8 (tetraspanin 8)
- SMAD3 (SMAD family member 3)
- APC (APC regulator of Wnt signaling pathway)

Link: http://www.wikipathways.org/instance/WP2870_r79555
